# L-serine catabolic process

Organism: Sus scrofa
Source: Gene Ontology annotations
Aspect: biological process
Evidence codes: IBA biological aspect of ancestor; IEA electronic annotation

The chemical reactions and pathways resulting in the breakdown of L-serine.

Genes annotated directly (3):
- AGXT (alanine--glyoxylate aminotransferase): involved in, IEA
- CBS (cystathionine beta-synthase): involved in, IEA
- SDSL (serine dehydratase like): involved in, IBA

Identifier: GO:0006565
Synonyms: L-serine breakdown; L-serine catabolism; L-serine degradation
Parent terms: is a L-serine metabolic process; is a amino acid catabolic process; is a proteinogenic amino acid catabolic process
